GO term: extrinsic component of neuronal dense core vesicle membrane
Species: Rattus norvegicus
Database: Gene Ontology annotations
Description: The component of the neuronal dense core vesicle membrane consisting of gene products and protein complexes that are loosely bound to one of its surfaces, but not integrated into the hydrophobic region.
Identifier: GO:0098674
Parent terms: is a extrinsic component of dense core granule membrane; part of neuronal dense core vesicle membrane
Aspect: cellular component
Evidence codes: IDA direct assay; IEP expression pattern; ISO sequence orthology

Genes annotated directly (2):
- Stxbp5 (syntaxin binding protein 5): is active in, ISO
- Cadps (calcium dependent secretion activator): is active in, IDA (part of brain) PMID:9697858; IEP (part of brain) PMID:9697858
